Organism: Canis lupus familiaris
Source: Gene Ontology annotations
Aspect: biological process
Evidence codes: IEA electronic annotation

Genes annotated directly: involved in, IEA (4):
PAX7 MSTN MEGF10 MYLK2

GO term: skeletal muscle satellite cell differentiation
The process in which a relatively unspecialized cell acquires specialized features of a satellite cell.
Identifier: GO:0014816
Parent terms: is a skeletal muscle cell differentiation
